GO term: osmosensory signaling pathway via Sho1 osmosensor
Species: Aspergillus nidulans FGSC A4
Database: Gene Ontology annotations
Description: The series of molecular signals generated in response to osmotic change, as mediated through a Sho1 osmosensor system.
Identifier: GO:0007232
Synonyms: osmosensory signalling pathway via Sho1 osmosensor; signal transduction during osmotic stress via Sho1 osmosensor
Parent terms: is a osmosensory signaling pathway
Aspect: biological process
Evidence codes: IBA biological aspect of ancestor; IEA electronic annotation; IGI genetic interaction

Genes annotated directly (4):
- pbsA: involved in, IEA
- ste20: involved in, IEA
- ANIA_07041 (protein msbA): involved in, IBA; IEA
- sho1 (osmosensor SHO1): involved in, IGI with SGD:S000000920 PMID:15882418; IBA; IEA
